microRNA set: NONMMUG029095
Species: Mus musculus
Database: miEAA, NPInter mature

microRNAs (1):
mmu-miR-5129-3p
